# Postaxial hand polydactyly

Organism: Homo sapiens
Source: Human Phenotype Ontology gene annotations

Supernumerary digits located at the ulnar side of the hand (that is, on the side with the fifth finger).

Genes with this phenotype in their diseases (100):
- AKT3 (AKT serine/threonine kinase 3): Megalencephaly-polymicrogyria-postaxial polydactyly-hydrocephalus syndrome (ORPHA:83473, very frequent); megalencephaly-polymicrogyria-polydactyly-hydrocephalus syndrome 2 (OMIM:615937)
- ALX3 (ALX homeobox 3): frontorhiny (OMIM:136760)
- ARL6 (ARF like GTPase 6): Bardet-Biedl syndrome 1 (OMIM:209900, 1/1)
- ARMC9 (armadillo repeat containing 9): Joubert syndrome 30 (OMIM:617622, 1/11)
- B9D1 (B9 domain containing 1): Meckel syndrome (ORPHA:564, very frequent)
- B9D2 (B9 domain containing 2): Meckel syndrome (ORPHA:564, very frequent); Meckel syndrome, type 10 (OMIM:614175, 1/1)
- BBS1 (Bardet-Biedl syndrome 1): Bardet-Biedl syndrome 1 (OMIM:209900, 1/1)
- BBS12 (Bardet-Biedl syndrome 12): Bardet-Biedl syndrome 12 (OMIM:615989, 1/2)
- BBS2 (Bardet-Biedl syndrome 2): Bardet-Biedl syndrome 2 (OMIM:615981, 14/14)
- BBS9 (Bardet-Biedl syndrome 9): Bardet-Biedl syndrome 9 (OMIM:615986, 1/1)
- BHLHA9 (basic helix-loop-helix family member a9): Tibial aplasia-ectrodactyly syndrome (ORPHA:3329, occasional)
- BMPR1B (bone morphogenetic protein receptor type 1B): Acromesomelic dysplasia, Grebe type (ORPHA:2098, frequent)
- BRPF1 (bromodomain and PHD finger containing 1): Distal deletion 3p syndrome (ORPHA:1620, frequent)
- C2CD3 (C2 domain containing 3 centriole elongation regulator): orofaciodigital syndrome type 14 (OMIM:615948, 2/2); Orofaciodigital syndrome type 14 (ORPHA:434179, frequent)
- CC2D2A (coiled-coil and C2 domain containing 2A): Meckel syndrome (ORPHA:564, very frequent); Joubert syndrome with hepatic defect (ORPHA:1454, occasional); Meckel syndrome 6 (OMIM:612284, 8/10)
- CCDC28B (coiled-coil domain containing 28B): Bardet-Biedl syndrome 1 (OMIM:209900, 1/1)
- CCND2 (cyclin D2): Megalencephaly-polymicrogyria-postaxial polydactyly-hydrocephalus syndrome (ORPHA:83473, very frequent); megalencephaly-polymicrogyria-polydactyly-hydrocephalus syndrome 3 (OMIM:615938, 11/12)
- CD96 (CD96 molecule): C syndrome (OMIM:211750)
- CEP120 (centrosomal protein 120): Jeune syndrome (ORPHA:474, occasional)
- CEP290 (centrosomal protein 290): Meckel syndrome (ORPHA:564, very frequent); Meckel syndrome 4 (OMIM:611134)
- CFAP418 (cilia and flagella associated protein 418): bardet-biedl syndrome 21 (OMIM:617406)
- CIBAR1 (CBY1 interacting BAR domain containing 1): polydactyly, postaxial, type A9 (OMIM:618219, 3/3)
- CPLANE1 (ciliogenesis and planar polarity effector complex subunit 1): orofaciodigital syndrome type 6 (OMIM:277170, 7/12)
- CSPP1 (centrosome and spindle pole associated protein 1): Meckel syndrome (ORPHA:564, very frequent)
- CTNNB1 (catenin beta 1): Acrofacial dysostosis, Weyers type (ORPHA:952, very frequent)
- DDX59 (DEAD-box helicase 59): orofaciodigital syndrome V (OMIM:174300); Orofaciodigital syndrome type 5 (ORPHA:2919, very frequent)
- DHCR7 (7-dehydrocholesterol reductase): Smith-Lemli-Opitz syndrome (ORPHA:818, frequent); Smith-Lemli-Opitz syndrome (OMIM:270400, 11/11)
- DYNC2H1 (dynein cytoplasmic 2 heavy chain 1): Short rib-polydactyly syndrome, Verma-Naumoff type (ORPHA:93271, frequent); Jeune syndrome (ORPHA:474, occasional)
- DYNC2I1 (dynein 2 intermediate chain 1): Short rib-polydactyly syndrome, Verma-Naumoff type (ORPHA:93271, frequent); Jeune syndrome (ORPHA:474, occasional)
- DYNC2I2 (dynein 2 intermediate chain 2): Short rib-polydactyly syndrome, Verma-Naumoff type (ORPHA:93271, frequent); Jeune syndrome (ORPHA:474, occasional)
- DYNC2LI1 (dynein cytoplasmic 2 light intermediate chain 1): Jeune syndrome (ORPHA:474, occasional); short-rib thoracic dysplasia 15 with polydactyly (OMIM:617088, 3/3)
- DYNLT2B (dynein light chain Tctex-type 2B): short-rib thoracic dysplasia 17 with or without polydactyly (OMIM:617405, 3/7)
- EVC (EvC ciliary complex subunit 1): Acrofacial dysostosis, Weyers type (ORPHA:952, very frequent); acrofacial dysostosis, Weyers type (OMIM:193530); Ellis-van Creveld syndrome (OMIM:225500)
- EVC2 (EvC ciliary complex subunit 2): Acrofacial dysostosis, Weyers type (ORPHA:952, very frequent); acrofacial dysostosis, Weyers type (OMIM:193530); Ellis-van Creveld syndrome (OMIM:225500)
- FGFR2 (fibroblast growth factor receptor 2): Apert syndrome (OMIM:101200, occasional)
- FLNA (filamin A): otopalatodigital syndrome type 2 (OMIM:304120)
- GDF5 (growth differentiation factor 5): brachydactyly type C (OMIM:113100, 1/3); acromesomelic dysplasia 2A (OMIM:200700, 5/8); Acromesomelic dysplasia, Grebe type (ORPHA:2098, frequent)
- GeneID:105804841: polydactyly of a triphalangeal thumb (OMIM:174500, frequent)
- GLI2 (GLI family zinc finger 2): holoprosencephaly 9 (OMIM:610829, 2/11); postaxial polydactyly-anterior pituitary anomalies-facial dysmorphism syndrome (OMIM:615849, 1/1)
- GLI3 (GLI family zinc finger 3): Pallister-Hall syndrome (ORPHA:672, frequent); Acrocallosal syndrome (ORPHA:36, very frequent); Greig cephalopolysyndactyly syndrome (ORPHA:380, very frequent); 3 more
- GPC3 (glypican 3): Simpson-Golabi-Behmel syndrome (ORPHA:373, very frequent); Simpson-Golabi-Behmel syndrome type 1 (OMIM:312870)
- GPC4 (glypican 4): Simpson-Golabi-Behmel syndrome (ORPHA:373, very frequent)
- HOXA13 (homeobox A13): Hand-foot-genital syndrome (ORPHA:2438, occasional); Guttmacher syndrome (OMIM:176305, 3/3)
- HOXD13 (homeobox D13): syndactyly type 5 (OMIM:186300, 1/13)
- HYLS1 (HYLS1 centriolar and ciliogenesis associated): hydrolethalus syndrome 1 (OMIM:236680, 29/56); Hydrolethalus (ORPHA:2189, very frequent)
- IFT140 (intraflagellar transport 140): Jeune syndrome (ORPHA:474, occasional); short-rib thoracic dysplasia 9 with or without polydactyly (OMIM:266920, 1/1)
- IFT172 (intraflagellar transport 172): short-rib thoracic dysplasia 10 with or without polydactyly (OMIM:615630, occasional); Jeune syndrome (ORPHA:474, occasional); Bardet-Biedl syndrome 20 (OMIM:619471, 1/2)
- IFT80 (intraflagellar transport 80): Short rib-polydactyly syndrome, Verma-Naumoff type (ORPHA:93271, frequent); Jeune syndrome (ORPHA:474, occasional); asphyxiating thoracic dystrophy 2 (OMIM:611263)
- INPP5E (inositol polyphosphate-5-phosphatase E): Joubert syndrome 1 (OMIM:213300); Joubert syndrome with hepatic defect (ORPHA:1454, occasional)
- KIAA0753 (KIAA0753): Jeune syndrome (ORPHA:474, occasional); orofaciodigital syndrome XV (OMIM:617127, 1/1)
- KIAA0825 (KIAA0825): polydactyly, postaxial, type a10 (OMIM:618498)
- KIF7 (kinesin family member 7): Acrocallosal syndrome (ORPHA:36, very frequent); acrocallosal syndrome (OMIM:200990, very frequent); hydrolethalus syndrome 2 (OMIM:614120, 3/4); 1 more
- LBR (lamin B receptor): Greenberg dysplasia (OMIM:215140, 4/5)
- LMBR1 (limb development membrane protein 1): triphalangeal thumb-polysyndactyly syndrome (OMIM:190605, 4/12)
- LZTFL1 (leucine zipper transcription factor like 1): Bardet-Biedl syndrome 17 (OMIM:615994, 2/2)
- MAX (MYC associated transcriptional regulator X): polydactyly-macrocephaly syndrome (OMIM:620712, 3/3)
- MBTPS2 (membrane bound transcription factor peptidase, site 2): IFAP syndrome 1, with or without BRESHECK syndrome (OMIM:308205, occasional); BRESEK syndrome (ORPHA:85284, frequent)
- MEGF8 (multiple EGF like domains 8): Carpenter syndrome (ORPHA:65759, frequent)
- MKKS (MKKS centrosomal shuttling protein): McKusick-Kaufman syndrome (OMIM:236700); McKusick-Kaufman syndrome (ORPHA:2473, frequent)
- MKS1 (MKS transition zone complex subunit 1): Meckel syndrome (ORPHA:564, very frequent); Meckel syndrome, type 1 (OMIM:249000, 4/6)
- NEK1 (NIMA related kinase 1): short-rib thoracic dysplasia 6 with or without polydactyly (OMIM:263520); orofaciodigital syndrome II (OMIM:252100, frequent); Orofaciodigital syndrome type 2 (ORPHA:2751, occasional)
- OFD1 (OFD1 centriole and centriolar satellite protein): Simpson-Golabi-Behmel syndrome type 2 (OMIM:300209, 1/3); Joubert syndrome 10 (OMIM:300804, 6/9); Orofaciodigital syndrome type 1 (ORPHA:2750, occasional)
- OTUD5 (OTU deubiquitinase 5): multiple congenital anomalies-neurodevelopmental syndrome, X-linked (OMIM:301056, 3/10)
- PDE6D (phosphodiesterase 6D): Joubert syndrome 22 (OMIM:615665, 11/11)
- PIK3R2 (phosphoinositide-3-kinase regulatory subunit 2): Megalencephaly-polymicrogyria-postaxial polydactyly-hydrocephalus syndrome (ORPHA:83473, very frequent)
- PLAA (phospholipase A2 activating protein): PLAA-associated neurodevelopmental disorder (ORPHA:521426, frequent)
- PORCN (porcupine O-acyltransferase): focal dermal hypoplasia (OMIM:305600)
- PRKACB (protein kinase cAMP-activated catalytic subunit beta): cardioacrofacial dysplasia 2 (OMIM:619143, 4/4)
- RAB23 (RAB23, member RAS oncogene family): Carpenter syndrome (ORPHA:65759, frequent); RAB23-related Carpenter syndrome (OMIM:201000)
- RAB34 (RAB34, member RAS oncogene family): orofaciodigital syndrome 20 (OMIM:620718, 2/5)
- RPGRIP1 (RPGR interacting protein 1): Meckel syndrome (ORPHA:564, very frequent)
- RPGRIP1L (RPGRIP1 like): Meckel syndrome, type 5 (OMIM:611561, 3/3); Joubert syndrome 7 (OMIM:611560); Meckel syndrome (ORPHA:564, very frequent); 1 more
- SC5D (sterol-C5-desaturase): Lathosterolosis (ORPHA:46059, frequent); lathosterolosis (OMIM:607330, 1/3)
- SCNM1 (sodium channel modifier 1): orofaciodigital syndrome 19 (OMIM:620107, 4/4)
- SETBP1 (SET binding protein 1): Schinzel-Giedion midface retraction syndrome (OMIM:269150)
- SETD5 (SET domain containing 5): Distal deletion 3p syndrome (ORPHA:1620, frequent)
- SMO (smoothened, frizzled class receptor): congenital hypothalamic hamartoma syndrome (OMIM:241800, 1/2)
- SMOC1 (SPARC related modular calcium binding 1): Microphthalmia with limb anomalies (ORPHA:1106, frequent); microphthalmia with limb anomalies (OMIM:206920)
- SUFU (SUFU negative regulator of hedgehog signaling): Joubert syndrome 32 (OMIM:617757, 3/4)
- TBC1D32 (TBC1 domain family member 32): Alsahan-Harris syndrome (OMIM:621307, 1/1)
- TBX3 (T-box transcription factor 3): Ulnar-mammary syndrome (ORPHA:3138, occasional); ulnar-mammary syndrome (OMIM:181450)
- TBX5 (T-box transcription factor 5): Holt-Oram syndrome (OMIM:142900, 3/4)
- TCTN1 (tectonic family member 1): Meckel syndrome (ORPHA:564, very frequent)
- TCTN2 (tectonic family member 2): Meckel syndrome (ORPHA:564, very frequent); Joubert syndrome 24 (OMIM:616654, 1/1)
- TCTN3 (tectonic family member 3): Meckel syndrome (ORPHA:564, very frequent); Orofaciodigital syndrome type 4 (ORPHA:2753, very frequent)
- TGFBR1 (transforming growth factor beta receptor 1): Loeys-Dietz syndrome 1 (OMIM:609192)
- TMCO1 (transmembrane and coiled-coil domains 1): craniofacial dysmorphism, skeletal anomalies, and impaired intellectual development 1 (OMIM:213980)
- TMEM107 (transmembrane protein 107): Meckel syndrome (ORPHA:564, very frequent); orofaciodigital syndrome 16 (OMIM:617563, 1/1)
- TMEM216 (transmembrane protein 216): Joubert syndrome 2 (OMIM:608091, 2/13); Meckel syndrome 2 (OMIM:603194); Meckel syndrome (ORPHA:564, very frequent)
- TMEM231 (transmembrane protein 231): Meckel syndrome (ORPHA:564, very frequent)
- TMEM237 (transmembrane protein 237): Meckel syndrome (ORPHA:564, very frequent)
- TMEM67 (transmembrane protein 67): COACH syndrome 1 (OMIM:216360, 1/12); Meckel syndrome (ORPHA:564, very frequent); Joubert syndrome with hepatic defect (ORPHA:1454, occasional); 1 more
- TTC21B (tetratricopeptide repeat domain 21B): Jeune syndrome (ORPHA:474, occasional)
- TXNDC15 (thioredoxin domain containing 15): Meckel syndrome (ORPHA:564, very frequent); meckel syndrome 14 (OMIM:619879, 1/1)
- WDPCP (WD repeat containing planar cell polarity effector): heart defect - tongue hamartoma - polysyndactyly syndrome (OMIM:217085)
- WDR19 (WD repeat domain 19): Jeune syndrome (ORPHA:474, occasional)
- WDR35 (WD repeat domain 35): cranioectodermal dysplasia 2 (OMIM:613610); Short rib-polydactyly syndrome, Verma-Naumoff type (ORPHA:93271, frequent)
- WNT7A (Wnt family member 7A): Fuhrmann syndrome (OMIM:228930, frequent)
- ZNF141 (zinc finger protein 141): polydactyly, postaxial, type A6 (OMIM:615226, 4/4)
- ZRSR2 (zinc finger CCCH-type, RNA binding motif and serine/arginine rich 2): orofaciodigital syndrome 21 (OMIM:301132, 7/7)

Genes in whose patients this phenotype was looked for and not seen (1):
- IQCE (IQ motif containing E): polydactyly, postaxial, type a7 (OMIM:617642, 0/4)

Further genes annotated to more specific terms (1):
- CILK1 (ciliogenesis associated kinase 1)

Identifier: HP:0001162
Synonyms: Extra little finger; Extra pinkie finger; Extra pinky finger; Polydactyly affecting the 5th finger; Postaxial polydactyly of fingers; Postaxial polydactyly of hand
Parent terms: is a Hand polydactyly; is a Abnormal 5th finger morphology; is a Postaxial polydactyly
Child terms with annotated genes: Postaxial polydactyly type A (2); Bilateral postaxial polydactyly (5)
